# hypertension/complications*

Organism: Homo sapiens
Source: Harmonizome dataset GAD Gene-Disease Associations
Set type: disease
Association: gene-disease associations curated from genetic association studies
Measurement: genetic association by data aggregation from genome-wide association and other genetic association studies

disease cluster belonging to disease group cardiovascular (Genetic Association Database)

Genes (7):
ACAT2, APOB, APOE, PPARG, PTGS1, TNF, WRN
